Organism: Homo sapiens
Source: Enrichr library GO Biological Process 2026
Set type: genes annotated to a Gene Ontology biological process
Resource: http://www.geneontology.org/

Genes (43):
- ABL1 (ABL proto-oncogene 1, non-receptor tyrosine kinase)
- ADAM9 (ADAM metallopeptidase domain 9)
- ANKZF1 (ankyrin repeat and zinc finger peptidyl tRNA hydrolase 1)
- AQP1 (aquaporin 1 (Colton blood group))
- CAT (catalase)
- CYP1B1 (cytochrome P450 family 1 subfamily B member 1)
- ECT2 (epithelial cell transforming 2)
- EDN1 (endothelin 1)
- FABP1 (fatty acid binding protein 1)
- FXN (frataxin)
- FYN (FYN proto-oncogene, Src family tyrosine kinase)
- GPX1 (glutathione peroxidase 1)
- HBA1 (hemoglobin subunit alpha 1)
- HBB (hemoglobin subunit beta)
- HDAC6 (histone deacetylase 6)
- HMOX1 (heme oxygenase 1)
- HP (haptoglobin)
- IL6 (interleukin 6)
- MAP3K5 (mitogen-activated protein kinase kinase kinase 5)
- MAPK13 (mitogen-activated protein kinase 13)
- MAPK7 (mitogen-activated protein kinase 7)
- NET1 (neuroepithelial cell transforming 1)
- NFE2L2 (NFE2 like bZIP transcription factor 2)
- OSER1 (oxidative stress responsive serine rich 1)
- PARK7 (Parkinsonism associated deglycase)
- PLEKHA1 (pleckstrin homology domain containing A1)
- PPEF2 (protein phosphatase with EF-hand domain 2)
- PPIF (peptidylprolyl isomerase F)
- PRDX3 (peroxiredoxin 3)
- PRKCD (protein kinase C delta)
- RELA (RELA proto-oncogene, NF-kB subunit)
- RHOB (ras homolog family member B)
- RIPK1 (receptor interacting serine/threonine kinase 1)
- RIPK3 (receptor interacting serine/threonine kinase 3)
- RPS3 (ribosomal protein S3)
- SETX (senataxin)
- SIRPA (signal regulatory protein alpha)
- SIRT1 (sirtuin 1)
- SOD1 (superoxide dismutase 1)
- TNFAIP3 (TNF alpha induced protein 3)
- TRPA1 (transient receptor potential cation channel subfamily A member 1)
- TRPM2 (transient receptor potential cation channel subfamily M member 2)
- ZNF580 (zinc finger protein 580)

Gene list: Response to Hydrogen Peroxide (GO:0042542)
